Kinase: EPHB2 (EPH receptor B2)
Species: Homo sapiens
Database: KEA3, BioGRID 2021 library
Content: binding partners from BioGRID

Interacting proteins (40):
ABL1, ABL2, ACP1, ACY1, AFDN, ALK, BCL2L1, CRK, CSK, EFNB2, EPHB2, ERBB2, FBXO7, GPX1, GRIN1, HMGA1, HMMR, HNRNPH1, ITSN1, KDM4A, KIF23, MTMR14, OXT, PKLR, PLA2G2E,
PLA2G4C, PLCG1, RASA1, RNF4, RYK, SPSB1, SPSB2, SPSB4, SRC, SREBF2, STK26, TK1, TRIM54, VIRMA, YES1
